Organism: Mus musculus
Source: RegNetwork

Targets (23):
Cerk Degs1 Degs1l Degs2 Enpp7 Galc Gba1 Kdsr Plpp1 Plpp2 Plpp3 Sgms1 Sgms2 Sgpp1 Sgpp2 Smpd1 Smpd2 Smpd3 Smpd4 Sphk1 Sphk2 Ugcg Ugt8a

Regulator: Lass3 (ceramide synthase 3)
